# muscle cell of ventral oblique muscle 4

Organism: Drosophila melanogaster
Source: Alliance of Genome Resources curated wild-type expression

Any muscle cell (FBbt:00005074) that is part of some ventral oblique muscle 4 (FBbt:00058447).

Genes expressed here (6):
- caps (capricious): (embryonic stage, RNA in situ) PMID:9641918; (embryonic stage, in situ reporter) PMID:9641918
- Ip6k (Inositol hexakisphosphate kinase): (third instar larval stage, in situ reporter)
- Poxm (Pox meso): (embryonic stage 16, in situ reporter) PMID:17942482
- rost (rolling stone): (embryonic stage 15, in situ reporter) PMID:9230076; (embryonic stage 16, in situ reporter) PMID:9230076
- shakB (shaking B): (embryonic stage 14, RNA in situ) PMID:10079511
- side-IV (sidestep IV): (embryonic stage 14, RNA in situ) PMID:28829740

Further genes annotated to more specific terms (3):
- nau (nautilus)
- mtSSB (mitochondrial single stranded DNA-binding protein)
- Tl (Toll)

Identifier: FBbt:00000620
Synonyms: muscle cell of A1-7 ventral oblique muscle 4; muscle cell of abdominal ventral oblique muscle 4; muscle cell of muscle 15; muscle cell of muscle 15 - ventral external oblique; muscle cell of ventral external oblique 4; veo4 cell
Parent terms: is a intersegmental muscle cell; is a A1-7 ventral oblique muscle cell; part of ventral oblique muscle 4
Child terms with annotated genes: muscle cell of abdominal 1 ventral oblique muscle 4 (2); muscle cell of abdominal 2 ventral oblique muscle 4 (1); muscle cell of abdominal 7 ventral oblique muscle 4 (3)
